Organism: Mus musculus
Source: Gene Ontology annotations
Aspect: molecular function
Evidence codes: IBA biological aspect of ancestor; IDA direct assay; IEA electronic annotation; IPI physical interaction; ISO sequence orthology; ISS sequence or structural similarity

Genes annotated directly (12):
- Fam89b (family with sequence similarity 89, member B): enables, IDA PMID:12646588; IBA
- Hdac2 (histone deacetylase 2): enables, IPI with Ddx20 PMID:12007404
- Hdac3 (histone deacetylase 3): enables, ISO; IEA
- Hdac5 (histone deacetylase 5): enables, IPI with Ddx20 PMID:12007404; ISO
- Hes1: enables, ISO; IEA
- Per1 (period circadian clock 1): enables, IBA
- Per2 (period circadian clock 2): enables, IPI with Trim28 PMID:24413057; IBA
- Per3 (period circadian clock 3): enables, IBA
- Phf12 (PHD finger protein 12): enables, IPI with Sin3a (has input Sin3a) PMID:11390640
- Six3 (sine oculis-related homeobox 3): enables, IPI with Mta1 PMID:17666527; IEA; ISO
- Trappc2 (trafficking protein particle complex 2): enables, ISS
- Zfp568 (zinc finger protein 568): enables, IPI with Trim28 PMID:27658112

Genes annotated directly: enables, IEA; ISO (22):
- Bcl6 (B cell leukemia/lymphoma 6)
- Ctbp1 (C-terminal binding protein 1)
- Ctnnb1 (catenin beta 1)
- Eed (embryonic ectoderm development)
- Ehmt2 (euchromatic histone lysine N-methyltransferase 2)
- Elob (elongin B)
- Eloc (elongin C)
- Esr1 (estrogen receptor 1 (alpha))
- Ezh2 (enhancer of zeste 2 polycomb repressive complex 2 subunit)
- Hdac1 (histone deacetylase 1)
- Hdac6 (histone deacetylase 6)
- Hif1a (hypoxia inducible factor 1, alpha subunit)
- Mtf2
- Nek6 (NIMA (never in mitosis gene a)-related expressed kinase 6)
- Pbx1 (pre B cell leukemia homeobox 1)
- Rora (RAR-related orphan receptor alpha)
- Runx3
- Smad3 (SMAD family member 3)
- Smad4 (SMAD family member 4)
- Suz12 (SUZ12 polycomb repressive complex 2 subunit)
- Thap7 (THAP domain containing 7)
- Zfp644 (zinc finger protein 644)

Genes annotated directly: enables, ISO (24):
Cdc5l, Atxn3, Lef1, Wiz, Eno1, Pclo, Cdc37, Ets1, Trp73, Usp11, Hnf4a, Cdc5lrt9, Cdc5lrt8, Elobl, Stat1, Bsn, Tcf7l2, Hdgf, Lcor, Runx1, Zbtb16, Ehmt1, Ctbp2, Phf1

Genes annotated directly: enables, ISS; IEA; ISO (4):
Nr1d1 Zbtb7a Stk36 Cnot2

GO term: transcription corepressor binding
Binding to a transcription corepressor, a protein involved in negative regulation of transcription via protein-protein interactions with transcription factors and other proteins that negatively regulate transcription. Transcription corepressors do not bind DNA directly, but rather mediate protein-protein interactions between repressing transcription factors and the basal transcription machinery.
Identifier: GO:0001222
Parent terms: is a transcription coregulator binding
